Transcription factor: NFYA (nuclear transcription factor Y subunit alpha)
Species: Homo sapiens
Database: ChEA3 tissue library, colon
Content: genes co-expressed with the factor in samples of this tissue

Co-expressed genes (300):
SPTY2D1, HNRNPC, CFAP20, NUFIP1, MGME1, TRIAP1, TMED7-TICAM2, CWC22, CCNT1, DCUN1D5, BCCIP, KATNA1, PEX12, GPN3, GPR3, RPAP3, TAF13, NGDN, ZNF597, RANBP6, CLP1, DBR1, SNRNP27, NAA16, RPL26L1,
SMARCA5, CCNE2, FUNDC1, MRPL22, TCERG1, THAP1, SNRPB2, SBDSP1, SART3, PAPSS1, MSL2, ARHGAP19, NOLC1, TXNL4B, ENOPH1, KPNA1, TBP, PLRG1, FAM3C2P, XRCC6, ALKBH1, SPRTN, SKA2, GTF2B, SUMO2,
GPR75, PSMC3IP, PSMD12, RBM22, METAP2, TBCA, ZNF92, AC016831.6, LSM3, WRAP53, TFB2M, PRPF40A, MRPL10, LYAR, UTP23, TMEM81, SAAL1, EWSR1, NUP54, E2F6, TIGAR, SNRPC, WBP11, PMAIP1, TCEA1P4,
ULBP3, BZW1P2, RP11-449H3.3, TAF4B, RPL23AP7, SMN2, EEF1E1, FGFR1OP2, LTV1, NIP7, SOCS4, TBPL1, ZBTB21, RPSAP52, RP11-174O3.1, MFAP1, SENP3-EIF4A1, YWHAG, ZNF77, ZBTB11, RP11-849F2.7, SPATA31H1, PSMD2, CFAP53, ALOXE3,
MRPL44, OLA1, CTR9, JADE3, DDX20, CBLL1, PPP1R10, DHX16, TNFRSF10D, FOXD1, PRPS1, RP11-432B6.3, PPIG, MED1, MPP3, DNAJA1, OGFOD1, CPSF3, ZNF574, SNRNP40, NKRF, PFDN2, REXO4, RRM2, PRMT3,
HSPA4, PRPF19, SNRPG, FXR1, MRPL19, MED26, TMEM185B, ZW10, CCDC59, ERCC6L, INTS4, POLG2, RFC5, AC006538.4, DLX2, ZNF507, UQCC6, ZFR, MYH16, AC090286.2, KLHL15, NOL11, SEC61A2, METTL14, ATP6V1C1,
HSBP1, ATF1, CCDC18, CTNNAL1, TMEM70, VCF1, DDX12P, BLOC1S2, WDR47, CACYBP, METTL13, TFCP2, TUBA1C, AC141586.5, GPATCH3, GADD45A, OVGP1, GTF2E1, CCDC86, BEX2, TRIM32, RRM2B, RP11-723O4.3, ACP1, FBXO33,
SUPT7L, CHAC2, RP11-361M10.3, CCNJ, PSMD6, RRS1, POLE2, TTC9C, CWC27, SUPT3H, SMN1, CNTF, HSF2, SLC6A13, ODF2, FTSJ3, CCDC112, YBX1, CCDC134, LSM1, PEX3, E2F3, DCTN6, CCNE1, TWF1P1,
GLRX2, GDF9, BCAS2, ADAM5, SAP18, NABP2, PSMD4, HNRNPCP1, MSH4, CENPQ, ELOC, SARNP, TRMT13, SF3B1, GRPEL1, ARL6IP1, TIPIN, FUT5, BTG3, ZNF473, KRTDAP, SRR, ZNF143, MINPP1, YARS2,
PINX1, STAM, ECD, HSPA9, TAF2, DRAP1, EIF4G2, AK6, STIP1, BBS10, SEM1, ULBP2, SLC25A15, ARL3, RNF148, ANKRD42, HSP90AB1, ANAPC10, SNAPC2, RP11-244H3.4, NUP58, DHX15, AP4E1, ASB10, CFAP45,
EZH2, C6orf52, ELK1, E2F8, UBQLN4, ZBTB6, MTFR2, HAT1, DOLK, SLC38A2, POLR2F, KLF10, ZSCAN12P1, SOD1, CCT8, GOLGA7, ALLC, C1orf52, TTC1, HARS1, SLC7A5P1, TENT4B, FNDC7, SDAD1, ZUP1,
STMN1, KCNS1, TMA7, NPC1, RP11-959F10.6, HSPD1P10, MRPL33, CHCHD6, GARIN5B, PPIH, INCENP, CTD-3138B18.4, GPR156, MELK, HMCES, SNU13, CTD-2008P7.6, CFAP96, YWHAQP7, SMS, IL17F, AP3M1, FOXD4L1, BRIX1, TTLL4
